# allantoinase activity

Organism: Drosophila melanogaster
Source: Gene Ontology annotations
Aspect: molecular function
Evidence codes: IBA biological aspect of ancestor; IEA electronic annotation

Catalysis of the reaction: allantoin + H2O = allantoate.

Genes annotated directly (1):
- CG6106 (uncharacterized protein): enables, IEA; IBA

Identifier: GO:0004038
Parent terms: is a hydrolase activity, acting on carbon-nitrogen (but not peptide) bonds, in cyclic amides
